FUCA2 (Homo sapiens): relations recorded in curated interaction databases

FUCA2 interacts with CANX (IntAct/BioGRID) [PMID 28514442, 33961781, 35271311]; CLDN12 (IntAct/BioGRID) [PMID 28514442]; CLN3 (BioGRID) [PMID 33961781]; CUL3 (IntAct/BioGRID) [PMID 21145461]; EFNB3 (BioGRID) [PMID 33961781]; FBXO6 (BioGRID) [PMID 22268729, 32409323]; FUCA1 (IntAct/BioGRID) [PMID 28514442]; GPR37 (IntAct/BioGRID) [PMID 28298427]; GPRC5B (IntAct/BioGRID) [PMID 28298427]; GUCD1 (IntAct/BioGRID) [PMID 32296183]; HOXA1 (IntAct/BioGRID) [PMID 32296183]; HSCB (IntAct/BioGRID) [PMID 28380382]; HSPA5 (IntAct/BioGRID) [PMID 28514442, 33961781]; KRTAP10-1 (BioGRID) [PMID 32296183]; KRTAP4-12 (IntAct/BioGRID) [PMID 32296183]; KRTAP5-2 (IntAct/BioGRID) [PMID 32296183]; KRTAP5-3 (IntAct/BioGRID) [PMID 32296183]; LCE1A (IntAct/BioGRID) [PMID 32296183]; LCE1B (IntAct/BioGRID) [PMID 32296183]; LCE1E (IntAct/BioGRID) [PMID 32296183]; LCE4A (IntAct/BioGRID) [PMID 32296183]; MAN2B2 (IntAct/BioGRID) [PMID 28514442, 33961781]; MEOX2 (IntAct/BioGRID) [PMID 25416956, 31515488]; NAT14 (IntAct/BioGRID) [PMID 28514442, 33961781]; NFIL3 (BioGRID) [PMID 33961781].
FUCA2 interacts with NRBP2 (IntAct/BioGRID) [PMID 32707033]; NUFIP2 (IntAct/BioGRID) [PMID 32296183]; OGT (BioGRID) [PMID 32994395]; PIN1 (IntAct/BioGRID) [PMID 32296183]; PLD6 (BioGRID) [PMID 35007762]; POLR1C (BioGRID) [PMID 35271311]; PRKN (BioGRID) [PMID 35256949]; PRNP (BioGRID) [PMID 36543142]; RAB21 (IntAct/BioGRID) [PMID 28514442]; RIGI (BioGRID) [PMID 32513696]; SLC16A11 (IntAct) [PMID 28666119]; TGOLN2 (BioGRID) [PMID 35696571]; TMPRSS2 (BioGRID) [PMID 34709727]; TNPO2 (IntAct/BioGRID) [PMID 32296183]; TVP23C (IntAct/BioGRID) [PMID 28514442, 33961781]; UQCRH (IntAct/BioGRID) [PMID 28514442]; VWC2 (IntAct/BioGRID) [PMID 32296183]; WNT11 (IntAct/BioGRID) [PMID 32296183].